# NKX3-1

Organism: Homo sapiens
Source: miEAA, TransmiR Transcription factors precursor

microRNAs (44):
hsa-mir-1-2, hsa-mir-10399, hsa-mir-1178, hsa-mir-133a-1, hsa-mir-17, hsa-mir-18a, hsa-mir-19a, hsa-mir-19b-1, hsa-mir-20a, hsa-mir-211, hsa-mir-3134, hsa-mir-3137, hsa-mir-3150a, hsa-mir-331, hsa-mir-342, hsa-mir-3605, hsa-mir-3685, hsa-mir-3943, hsa-mir-4258, hsa-mir-4312, hsa-mir-4450, hsa-mir-4485, hsa-mir-4661, hsa-mir-4761, hsa-mir-4771-2,
hsa-mir-4787, hsa-mir-4804, hsa-mir-5087, hsa-mir-5194, hsa-mir-548ah, hsa-mir-5698, hsa-mir-5705, hsa-mir-6073, hsa-mir-634, hsa-mir-6512, hsa-mir-6749, hsa-mir-6750, hsa-mir-6755, hsa-mir-6783, hsa-mir-6854, hsa-mir-7162, hsa-mir-8059, hsa-mir-92a-1, hsa-mir-9851
